oral submucous fibrosis
Drosophila melanogaster, Alliance of Genome Resources disease annotations

A mouth disease that is characterized by juxta-epithelial inflammatory reaction and progressive fibrosis of the submucosal tissues.

Identifier: DOID:5773
Synonyms: Oral cavity Submucous Fibrosis; oral submucosal fibrosis; oral submucosal fibrosis, including of tongue; Oral Submucous Fibroses
Parent terms: is a mouth disease
Evidence codes: IEA electronic annotation

Associated genes (27):
- Cyp6a13 (Cytochrome P450 6a13): marker via orthology, IEA based on CYP3A5 (Hsa)
- Cyp6a14 (Cytochrome P450 6a14): marker via orthology, IEA based on CYP3A5 (Hsa)
- Cyp6a16 (Cytochrome P450 6a16): marker via orthology, IEA based on CYP3A5 (Hsa)
- Cyp6a17 (Cytochrome P450 6a17): marker via orthology, IEA based on CYP3A5 (Hsa)
- Cyp6a18 (Cytochrome P450 6a18): marker via orthology, IEA based on CYP3A5 (Hsa)
- Cyp6a19 (Cytochrome P450 6a19): marker via orthology, IEA based on CYP3A5 (Hsa)
- Cyp6a20 (Cytochrome P450 6a20): marker via orthology, IEA based on CYP3A5 (Hsa)
- Cyp6a23 (Cytochrome P450 6a23): marker via orthology, IEA based on CYP3A5 (Hsa)
- Cyp6a8 (Cytochrome P450 6a8): marker via orthology, IEA based on CYP3A5 (Hsa)
- Cyp6a9 (Cytochrome P450 6a9): marker via orthology, IEA based on CYP3A5 (Hsa)
- Cyp6d2 (Cytochrome P450 6d2): marker via orthology, IEA based on CYP3A5 (Hsa)
- Cyp6d4 (Cytochrome P450 6d4): marker via orthology, IEA based on CYP3A5 (Hsa)
- Cyp6g1 (Cytochrome P450 6g1): marker via orthology, IEA based on CYP3A5 (Hsa)
- Cyp6g2 (Cytochrome P450 6g2): marker via orthology, IEA based on CYP3A5 (Hsa)
- Cyp6v1 (Cytochrome P450 6v1): marker via orthology, IEA based on CYP3A5 (Hsa)
- Cyp6w1 (Cytochrome P450 6w1): marker via orthology, IEA based on CYP3A5 (Hsa)
- Cyp9b1 (Cytochrome P450 9b1): marker via orthology, IEA based on CYP3A5 (Hsa)
- Cyp9b2 (Cytochrome P450 9b2): marker via orthology, IEA based on CYP3A5 (Hsa)
- Cyp9c1 (Cytochrome P450 9c1): marker via orthology, IEA based on CYP3A5 (Hsa)
- Cyp9f2 (Cytochrome P450 9f2): marker via orthology, IEA based on CYP3A5 (Hsa)
- Cyp9f3 (Cytochrome P450 9f3): marker via orthology, IEA based on CYP3A5 (Hsa)
- Cyp9h1 (Cytochrome P450 9h1): marker via orthology, IEA based on CYP3A5 (Hsa)
- GstT1 (Glutathione S transferase T1): implicated via orthology, IEA based on GSTT1 (Hsa)
- GstT2 (Glutathione S transferase T2): implicated via orthology, IEA based on GSTT1 (Hsa)
- GstT3 (Glutathione S transferase T3): implicated via orthology, IEA based on GSTT1 (Hsa)
- GstT4 (Glutathione S transferase T4): implicated via orthology, IEA based on GSTT1 (Hsa)
- p53 (p53): marker via orthology, IEA based on TP53 (Hsa)
